LMF1 (Homo sapiens): relations recorded in MSigDB transcription factor motif sets

LMF1 has its expression controlled by LEF1; REPIN1; TCF3.